Gene list: Dermatitis herpetiformis familial
Species: Homo sapiens
Database: Enrichr library Rare Diseases AutoRIF ARCHS4 Predictions
Set type: genes associated with a disease
Resource: https://amp.pharm.mssm.edu/geneshot/

Genes (200):
LCP2, FGD2, NINJ1, CHST15, AP5B1, STXBP2, CSK, MAN2B1, MPEG1, ADGRE2, ITGAX, PRKCD, AMPD3, CCDC88B, GMIP, HLA-C, CSF2RB, ARRB2, CTDSP1, OAS1, FCGRT, TICAM1, GBP2, VSIR, AKNA,
DENND1C, IL6R, CFLAR, LYN, CD53, SIGLEC1, ARHGAP45, KDM2A, LCP1, SBNO2, TFEB, PIK3CD, KLF13, APOBR, IL10RA, LIMK2, EFHD2, PARP12, IL17RA, IL4R, TGFB1, LITAF, RIN3, ABCA7, SIGLEC9,
IRF1, BTN3A1, ARHGAP30, LILRB3, GPR132, PARVG, NFAM1, PLEKHO1, EHD1, MVP, SIPA1, CD4, VAV1, CORO1A, TMC6, HLA-DRB1, RUNX3, FGR, ADORA2A, LSP1, CDC42SE1, NLRC5, ELF4, BCL3, APOL6,
PTPN6, NCF2, CTSS, HLA-E, TCIRG1, SMAP2, TNFRSF1B, SH3BP1, SLC12A9, CYTH1, RPS6KA1, OAS2, GRK2, TEP1, AOAH, MYO1G, GRAMD1A, GRN, RASAL3, TMEM127, MLLT6, THEMIS2, ARAP1, PIK3R5, TRIM25,
PPM1M, WIPF1, PSD4, CRTC2, APBB1IP, ACSL1, ADAM8, TRAF1, LILRB2, HCK, PLCB2, FMNL1, RELB, HELZ2, RHOG, ADCY7, PML, HCLS1, RHBDF2, SQOR, WAS, RASSF5, PTK2B, PIK3AP1, SHFL,
TRAPPC14, IRF7, MOB3A, NCKAP1L, MYD88, TNFRSF14, KHNYN, DOCK2, ALOX5, LAPTM5, TAP1, OGFR, CD40, ZC3H12A, LILRA6, NFKB2, ELL, MX2, STX11, MYO1F, NFKB1, ARHGEF1, HLA-DPB1, PARP14, LGALS9,
ARHGAP4, UNC93B1, PPP1R18, GPSM3, ARHGAP27, STAT6, RNF19B, SUN2, NCF1C, NOD2, PARP10, TNIP1, FBRS, RAPGEF1, TNFAIP2, SPI1, NADK, CYTH4, TYMP, LILRB1, TLR2, IRF5, MYO9B, PTAFR, GAK,
DOCK8, HLA-B, SLC15A3, OSCAR, TLR8, ABTB1, MGAT1, CCR5, NCF1B, ADGRE5, ADA2, LRCH4, IRF9, SUSD6, EHBP1L1, NBEAL2, SLC43A2, VASP, DHX58, HLA-A, PILRA, TRIM22, SECTM1, TYK2, NCF1
